Organism: Homo sapiens
Source: ENCORI (starBase), predicted sites supported by Argonaute CLIP-seq

Targets (2603):
A2M, AAMP, AASDHPPT, ABCA1, ABCA5, ABCC4, ABCC5, ABCD2, ABCD3, ABCG2, ABHD10, ABHD13, ABHD2, ABI2, ABI3BP, ABLIM1, ABTB2, AC004223.3, AC004593.2, AC008695.1, AC015813.2, AC018523.2, AC068547.1, AC118553.2, AC244197.3,
ACADSB, ACAP2, ACBD3, ACBD5, ACLY, ACOX1, ACP1, ACSL3, ACTG1, ACTL6A, ACTR3, ACVR2A, ACVR2B, ADAM10, ADAM19, ADAMTS9, ADAT2, ADCY2, ADD1, ADD3, ADGRF5, ADGRG1, ADGRL2, ADH5, ADIPOR2,
ADM, ADNP, ADRB2, AEBP2, AFAP1, AFDN, AFF1, AFF3, AFF4, AGFG1, AGO1, AGO3, AGPAT3, AGPAT5, AGPS, AHCTF1, AHCYL1, AHDC1, AHI1, AHR, AIFM2, AK3, AK4, AK9, AKAP10,
AKAP11, AKAP12, AKAP13, AKAP8, AKAP9, AKIRIN1, AKNA, AKT3, AKTIP, AL096711.2, AL135905.2, AL445524.2, ALDH18A1, ALDH1A3, ALDH1L2, ALDH2, ALG10, ALG10B, ALG11, ALG13, ALG2, ALG8, AMD1, AMMECR1, AMOTL1,
AMOTL2, ANAPC13, ANK3, ANKRD1, ANKRD11, ANKRD12, ANKRD13A, ANKRD17, ANKRD46, ANKRD49, ANKRD50, ANKRD52, ANKS1B, ANLN, ANP32E, ANTXR1, ANTXR2, ANXA5, AP001273.2, AP1AR, AP1G1, AP2A1, AP2B1, AP3D1, AP3M1,
AP3S1, APAF1, APC, API5, APLP2, APOOL, APP, APPBP2, ARAP2, ARCN1, ARF1, ARF3, ARF4, ARF6, ARFGEF2, ARFGEF3, ARGLU1, ARHGAP12, ARHGAP20, ARHGAP21, ARHGAP24, ARHGAP29, ARHGAP35, ARHGAP5, ARHGAP8,
ARHGEF10, ARHGEF18, ARHGEF3, ARHGEF7, ARID1A, ARID2, ARID4A, ARID4B, ARID5B, ARIH1, ARK2N, ARL1, ARL2BP, ARL5A, ARL5B, ARL6IP6, ARL8B, ARLN, ARMC8, ARMCX2, ARMCX3, ARNT2, ARPC5, ARPP19, ARRDC3,
ARRDC4, ARSB, ART3, ASAH1, ASAP1, ASAP2, ASB13, ASF1B, ASNSD1, ASPH, ASTN1, ASXL1, ATAD1, ATAD2, ATAD2B, ATE1, ATF1, ATF2, ATF7IP, ATG12, ATG2B, ATL2, ATOSB, ATP11B, ATP13A3,
ATP1A3, ATP1B1, ATP1B3, ATP2A2, ATP2B1, ATP2B2, ATP2B4, ATP2C1, ATP5MJ, ATP5PD, ATP6AP2, ATP6V1A, ATP6V1C1, ATP6V1H, ATP8A2, ATP8B1, ATRX, ATXN1, ATXN1L, ATXN3, AUH, AURKB, AUTS2, AVL9, AXL,
AZIN1, B3GNT2, B3GNT5, B4GALT3, B4GALT5, B4GALT6, BACE2, BACH1, BAG1, BASP1, BAZ1B, BAZ2A, BAZ2B, BBC3, BCAP29, BCAT1, BCL2L11, BCL2L2, BCL6, BCLAF1, BCLAF3, BCOR, BCORL1, BDNF, BEND4,
BET1L, BHLHE40, BICD1, BICRAL, BIRC5, BIRC6, BKGD, BLOC1S5-TXNDC5, BLOC1S6, BLTP1, BMAL1, BMAL2, BMI1, BMP2, BMPR1B, BMPR2, BNC1, BNIP2, BNIP3, BNIP3L, BOD1L1, BPNT2, BPTF, BRD1, BRD7,
BRIX1, BRMS1L, BRPF3, BRWD1, BRWD3, BTBD1, BTBD3, BTBD7, BTF3L4, BTG1, BTG2, C10orf88, C11orf58, C17orf75, C1D, C1GALT1C1, C1orf115, C1orf198, C1orf216, C1orf35, C1QBP, C21orf91, C2CD2, C2CD5, C2orf69,
C5orf24, C6orf62, C9orf40, CA10, CAB39, CABLES1, CACNA2D1, CACUL1, CADM1, CALCRL, CALD1, CALM1, CALM2, CALU, CAMLG, CAMSAP2, CAMTA1, CAND1, CANX, CAPN2, CAPN7, CAPRIN1, CAPZA1, CAPZA2, CARD8,
CARF, CARNMT1, CASC3, CASD1, CASP3, CAVIN2, CBFB, CBL, CBLN4, CBX2, CBX5, CCDC117, CCDC126, CCDC186, CCDC43, CCDC47, CCDC50, CCDC82, CCDC85A, CCK, CCL7, CCNA2, CCND1, CCND2, CCNL1,
CCNT1, CCNT2, CCNY, CCNYL1, CCPG1, CCSAP, CCSER2, CCT4, CCT8, CD200R1, CD2AP, CD40, CD44, CD46, CD47, CD59, CD69, CD83, CDC14A, CDC42, CDC42BPA, CDC42SE2, CDC6, CDC73, CDCA7L,
CDH13, CDH20, CDK12, CDK17, CDK19, CDK2AP1, CDK5R1, CDK6, CDKL2, CDKN2AIP, CDKN3, CDR2, CDS1, CDYL2, CEBPA, CEBPB, CEBPD, CELF1, CELF2, CEMIP, CEMIP2, CENPC, CENPK, CENPN, CEP120,
CEP170, CEP192, CEP76, CEP85L, CEP97, CERS6, CETN3, CFAP97, CFL2, CGGBP1, CGN, CHAF1B, CHAMP1, CHD1, CHD2, CHD9, CHFR, CHIC2, CHL1, CHML, CHMP3, CHN2, CHORDC1, CHP1, CHRAC1,
CIRBP, CISD1, CISD2, CKAP4, CKAP5, CKS1B, CKS2, CLASP2, CLCC1, CLCF1, CLCN3, CLCN6, CLDN1, CLDN11, CLDN12, CLDND1, CLIC4, CLIP1, CLIP3, CLK4, CLN6, CLOCK, CLPX, CLUH, CMPK1,
CMTM4, CMTR2, CNBP, CNEP1R1, CNIH1, CNN3, CNOT1, CNOT12, CNOT2, CNOT6, CNOT6L, CNOT7, CNOT8, CNR1, CNST, CNTN1, COIL, COL12A1, COL13A1, COL1A1, COL1A2, COL3A1, COL4A1, COL5A1, COL5A2,
COL8A1, COMMD2, COPB1, COPS7A, CORO1C, COX6A1, CPD, CPEB2, CPEB3, CPEB4, CPNE1, CPNE3, CPPED1, CPSF2, CPSF6, CPSF7, CREB1, CREB3L2, CREBBP, CREBL2, CREBRF, CREBZF, CRIM1, CRK, CRKL,
CRLF3, CRTC3, CRYZ, CSDE1, CSNK1D, CSNK1G1, CSNK1G3, CSNK2A1, CSPP1, CSRNP3, CSTF3, CTBP1, CTCF, CTDSP2, CTDSPL2, CTNNA1, CTNNA2, CTNNB1, CTR9, CTSS, CTSZ, CTU2, CUL1, CUL2, CUL5,
CXCL11, CXCL12, CXCL8, CXorf38, CYB561, CYB5D1, CYBB, CYP1B1, DAAM1, DAG1, DARS1, DAZAP2, DBN1, DCAF10, DCAF12, DCAF17, DCAF6, DCAF7, DCBLD2, DCLRE1B, DCP2, DCPH1, DCTD, DCTN3, DCTN4,
DCUN1D3, DCUN1D4, DDIT4, DDX19A, DDX39A, DDX3X, DDX42, DDX52, DDX6, DEGS1, DEK, DENND11, DENND4A, DENND4B, DENND4C, DENND5B, DENND6A, DEPDC1, DERL1, DESI2, DGKD, DGKH, DHX33, DHX40, DHX9,
DIAPH1, DICER1, DIMT1, DIO2, DIP2B, DIP2C, DIPK2A, DIS3L2, DKK3, DLC1, DLG1, DLG5, DLL4, DLST, DMD, DMTF1, DMWD, DMXL1, DMXL2, DNAJB14, DNAJB9, DNAJC10, DNAJC14, DNAJC16, DNAJC19,
DNAJC21, DNM3, DOCK1, DOCK10, DOCK4, DONSON, DOP1A, DPM1, DPP8, DPY19L1, DPY19L3, DPYD, DR1, DRAM1, DRG1, DSG2, DSP, DSTYK, DTNA, DTX3L, DUS4L-BCAP29, DUSP1, DUSP3, DUSP6, DUSP7,
DUT, DYNC1LI2, DYNLL1, DYRK1A, DYRK2, DYRK3, E2F2, E2F3, E2F7, E2F8, EAF1, EBF1, ECT2, EDEM3, EDIL3, EEA1, EEF2K, EEIG1, EEIG2, EFCAB14, EFHD1, EFNA5, EFNB2, EFR3A, EGLN1,
EGR1, EHF, EI24, EIF1, EIF1AD, EIF1AX, EIF1B, EIF2AK1, EIF2AK2, EIF2S1, EIF2S2, EIF4A1, EIF4A2, EIF4E, EIF4E3, EIF4ENIF1, EIF4G2, EIF4G3, EIF5, ELAVL1, ELK3, ELK4, ELL2, ELMOD1, ELMOD2,
ELOVL7, EMC8, EMILIN2, EML1, EMSY, ENPP2, ENPP4, ENPP5, ENSA, ENY2, EP400, EPB41, EPB41L1, EPB41L2, EPB41L5, EPC1, EPC2, EPDR1, EPG5, EPHA3, EPHA5, EPHB4, EPM2AIP1, EPS8, ERAP1,
ERBIN, EREG, ERH, ERI1, ERLIN1, ERO1A, ESAM, ESRP2, ESRRG, ETF1, ETNK1, ETS1, ETS2, EVX2, EWSR1, EXOC2, EXOC8, F2RL1, F3, FAABTP, FADD, FAM107B, FAM110C, FAM117A, FAM168A,
FAM168B, FAM171A1, FAM171B, FAM199X, FAM20C, FAM217B, FAM234B, FAM241A, FAM3C, FAR1, FARSA, FBXL12, FBXL3, FBXO21, FBXO28, FBXO33, FBXO34, FBXO45, FBXO5, FCF1, FCHO2, FCHSD2, FECH, FEM1C, FERMT2,
FEZ2, FGD6, FGF12, FGF13, FGF2, FGFR1OP2, FGFR2, FHIP2A, FHL2, FHOD1, FIGN, FILIP1, FILIP1L, FKBP1A, FLNB, FLRT3, FLVCR1, FMNL2, FMR1, FNBP1, FNBP1L, FNBP4, FNDC3A, FNDC3B, FNIP1,
FNTA, FOSL2, FOXA1, FOXF1, FOXF2, FOXG1, FOXJ3, FOXK1, FOXK2, FOXN2, FOXO1, FOXO3, FRMD4B, FRMD6, FRMD8, FRS2, FRYL, FSCN1, FSD1L, FSTL1, FUBP3, FUT9, FXR1, FYB1, FYCO1,
FYRD1, FYTTD1, FZD3, FZD4, FZD5, FZD6, G2E3, G3BP1, G3BP2, GABARAPL1, GABPB1, GABPB2, GABRA4, GAD1, GALC, GALNT2, GALNT4, GALNT7, GANAB, GAPVD1, GART, GAS1, GATA3, GCA, GCLM,
GDA, GDF11, GDI2, GDPD1, GET1, GFM1, GFOD1, GFPT1, GFRA1, GID4, GID8, GIGYF2, GINS1, GIPC1, GIT1, GJC1, GK, GLCE, GLRA3, GLRB, GLS, GLUD1, GMCL1, GMEB2, GMFB,
GNA11, GNA13, GNAI1, GNAQ, GNB1, GNB4, GNE, GNG12, GNL3L, GNS, GOLGA1, GOLGA2, GOLGA4, GOLGA8A, GOLGA8B, GOLIM4, GOLM1, GOLM2, GOLPH3, GORASP2, GOSR1, GPAT3, GPATCH8, GPBP1L1, GPC1,
GPCPD1, GPD2, GPM6A, GPN3, GPR137B, GPR176, GPR37, GPRC5A, GRB10, GRHL1, GRIA2, GRIA3, GRK3, GRM1, GRM3, GRPEL1, GRPEL2, GSE1, GSK3B, GTF2A1, GTF2E1, GTF3C4, GUCD1, GXYLT1, H2AZ2,
HACD2, HACD3, HACE1, HAT1, HAUS3, HBEGF, HBP1, HCFC2, HDDC2, HDGFL2, HDGFL3, HDHD5, HEATR5A, HEATR5B, HEBP1, HECTD1, HECTD4, HEG1, HELLS, HELZ, HES1, HEY1, HGSNAT, HHIP, HIC1,
HIC2, HIGD2A, HIP1, HIPK1, HIPK2, HIPK3, HIVEP1, HIVEP2, HLTF, HM13, HMBOX1, HMGB2, HMGCR, HMGCS1, HMGXB4, HMMR, HNRNPA2B1, HNRNPA3, HNRNPAB, HNRNPD, HNRNPDL, HNRNPH1, HNRNPH2, HNRNPH3, HNRNPK,
HNRNPLL, HNRNPM, HNRNPR, HNRNPU, HNRNPUL1, HOMER2, HOOK1, HOOK3, HOXA10, HOXA13, HOXA9, HOXC4, HP1BP3, HS2ST1, HSD17B11, HSDL1, HSF1, HSP90AB1, HSP90B1, HSPA13, HSPB8, HSPD1, HTR2A, HYCC1, HYCC2,
IBA57, ICE1, ICE2, ID1, ID2, ID4, IDH1, IDI1, IDS, IER2, IER5, IFIT1, IFNAR1, IFNAR2, IGF1R, IGF2R, IGFBP1, IGSF3, IKZF2, IL15RA, IL1R1, IL1RAP, IL20, IL24, ILRUN,
INHBA, INHBE, INO80D, INPP5F, INSIG1, INSIG2, INSR, INTS6, IPMK, IPO7, IPO8, IQGAP1, IQSEC1, IRAK1, IREB2, IRF2, IRF2BP2, IRF4, IRGQ, IRS2, IRS4, IRX2, IST1, ITCH, ITFG1,
ITGA2, ITGA3, ITGA8, ITGAV, ITGB8, ITM2A, ITM2B, ITM2C, ITPKB, ITPR1, ITPRID2, ITPRIP, ITPRIPL2, ITSN1, IVNS1ABP, JAG1, JAG2, JAK2, JCAD, JMJD1C, JPT2, JTB, JUNB, KANK1, KAT6A,
KAT6B, KATNAL1, KATNBL1, KBTBD11-OT1, KBTBD2, KBTBD6, KCNE4, KCTD10, KCTD12, KCTD3, KCTD5, KDELR3, KDM1B, KDM2B, KDM5A, KDM5B, KDM6A, KDM6B, KDM7A, KDR, KHDC4, KHDRBS1, KHNYN, KHSRP, KIAA0408,
KIAA0513, KIAA1217, KIDINS220, KIF11, KIF14, KIF1B, KIF20A, KIF21A, KIF22, KIF3A, KIF3B, KIF5B, KIF5C, KIN, KLF10, KLF12, KLF2, KLF3, KLF4, KLF5, KLF6, KLF7, KLF9, KLHDC1, KLHDC2,
KLHL15, KLHL2, KLHL20, KLHL24, KLHL28, KLHL42, KLHL8, KLHL9, KMT2A, KMT2C, KMT2D, KMT2E, KMT5B, KPNA1, KPNA3, KPNA5, KPNA6, KPNB1, KRABD5, KRAS, KTN1, LAMB1, LAMP2, LAMTOR3, LAMTOR5,
LAPTM4A, LAPTM4B, LARGE1, LARGE2, LARP1, LARP1B, LARP4, LARP4B, LATS1, LATS2, LBH, LBR, LCLAT1, LCOR, LDLR, LEMD3, LEPR, LEPROT, LEPROTL1, LGI3, LGMN, LGR4, LHFPL2, LHFPL6, LIFR,
LIG4, LIMA1, LIMS1, LIN28A, LIN28B, LIN54, LIN7C, LIPG, LMBR1, LMBRD1, LMLN, LMO3, LMO4, LMO7, LMOD2, LNPEP, LNPK, LONP2, LONRF2, LPCAT1, LPGAT1, LPP, LRATD2, LRIF1, LRP12,
LRP2, LRP6, LRPPRC, LRRC1, LRRC40, LRRC57, LRRC58, LRRC59, LRRC7, LRRC8B, LRRTM3, LSM14A, LSM14B, LSM7, LTBP2, LUC7L2, LURAP1L, LUZP1, LYPD3, LYSMD3, LZTS2, MACIR, MAF, MAFB, MAFG,
MAGEE1, MAGEF1, MAGEH1, MAGT1, MALT1, MAMDC2, MAML2, MAN1A1, MAN1A2, MAN2A1, MAP1B, MAP2, MAP2K1, MAP2K4, MAP3K1, MAP3K2, MAP3K20, MAP3K3, MAP3K7, MAP4, MAP4K3, MAP4K4, MAP9, MAPK1, MAPK14,
MAPK9, MAPKAPK2, MAPKAPK5, MAPRE1, MARCHF5, MARCHF6, MARCKS, MARK1, MAST4, MAT2A, MAT2B, MBNL1, MBNL2, MBP, MBTD1, MCC, MCL1, MCM3, MDM2, MEAF6, MEAK7, MECP2, MED12L, MED13, MED13L,
MED14, MED17, MED21, MED6, MED7, MEF2A, MEF2C, MEF2D, MEGF9, MEIS2, MET, METAP2, MEX3C, MEX3D, MFF, MFN2, MFSD1, MGA, MGAT2, MGAT4A, MIB1, MICOS10, MICU3, MID1IP1, MIER1,
MIER3, MINDY2, MITF, MKLN1, MKNK2, MLEC, MLLT10, MLLT11, MLLT6, MMADHC, MMD, MMGT1, MMP16, MMP2, MN1, MNT, MNX1, MOB1B, MOB3B, MOB4, MORC3, MORF4L1, MORF4L2, MOSMO, MOSPD2,
MPDZ, MPRIP, MPZ, MPZL1, MPZL2, MREG, MRFAP1L1, MRGBP, MRPL19, MRPL44, MRPL9, MRPS14, MRPS16, MRPS30, MRTFB, MSANTD4, MSI2, MSL1, MSL2, MSMO1, MSN, MTARC1, MTDH, MTF1, MTF2,
MTFR1, MTFR1L, MTHFD2, MTMR1, MTMR10, MTMR12, MTMR6, MTPAP, MTPN, MTSS1, MTX2, MTX3, MX2, MXI1, MXRA7, MYC, MYCBP2, MYCN, MYEF2, MYH10, MYH9, MYL12A, MYL12B, MYL6, MYO1E,
MYO5A, MYO6, MYOF, MYSM1, MZT1, N4BP1, N4BP2L2, NAA15, NAA20, NAA25, NAA30, NAAA, NAB1, NABP1, NACC2, NAGA, NALCN, NAMPT, NAP1L1, NAP1L2, NAP1L3, NAPB, NAV1, NBEA, NBR1,
NCAM1, NCBP3, NCEH1, NCK1, NCKAP1, NCOA2, NCOA3, NCOA4, NCOA7, NDC1, NDFIP1, NDFIP2, NDUFAB1, NDUFC1, NDUFS8, NEBL, NECAB1, NECAP1, NECTIN1, NEDD4, NEDD9, NEK7, NEMP1, NETO2, NEUROD1,
NF1, NF2, NFAT5, NFIA, NFIB, NFIC, NFIL3, NFKBIA, NFKBIZ, NFYA, NFYB, NGDN, NHLRC2, NIBAN2, NID1, NIN, NIPA1, NIPA2, NKIRAS1, NKRF, NKX6-1, NLGN1, NLK, NLN, NOLC1,
NOTCH2, NOVA1, NPAS2, NPM1, NPTN, NPY1R, NR2C2, NR2F2, NR3C1, NR4A2, NR4A3, NR5A2, NRAS, NRBF2, NRIP1, NRP1, NRP2, NRXN1, NSD1, NSD3, NT5DC3, NTN4, NTRK2, NUAK1, NUCKS1,
NUDT21, NUDT4, NUFIP2, NUMB, NUMBL, NUP153, NUP155, NUP160, NUP50, NUP58, NUP62, NUS1, NXF1, NXPH1, NXT2, OAS2, OCIAD1, ODR4, OGA, OGFRL1, ONECUT2, OPA1, ORC4, ORMDL1, OSBP,
OSBPL10, OSBPL8, OSER1, OSGIN2, OTUD1, OTUD3, OTUD4, OTUD6B, OTULINL, OXR1, OXTR, P2RX5-TAX1BP3, PAAF1, PABPC4, PACC1, PAFAH1B1, PAFAH1B2, PAK2, PALLD, PALM2AKAP2, PALS1, PALS2, PAN3, PANK1, PANK3,
PAPOLA, PAPOLG, PAQR3, PARD6B, PASK, PAX6, PAXBP1, PBDC1, PBRM1, PBX1, PBX3, PCDH8, PCF11, PCGF3, PCGF5, PCLAF, PCLO, PCMTD1, PCMTD2, PCNP, PCNX4, PCYOX1, PDAP1, PDCD10, PDCD6IP,
PDCL, PDE10A, PDE1C, PDE4D, PDE5A, PDGFC, PDGFRA, PDHA1, PDIK1L, PDK4, PDLIM5, PDPK1, PDPN, PDS5A, PDS5B, PEAK1, PECAM1, PEG10, PELI1, PEX5L, PFKFB2, PFN2, PGAP1, PGM2L1, PGRMC1,
PHACTR2, PHACTR4, PHF10, PHF2, PHF20L1, PHF3, PHF6, PHIP, PHLDA1, PHLPP1, PHLPP2, PHTF2, PI15, PI4K2B, PIAS4, PICALM, PIGK, PIGM, PIK3C2A, PIK3R1, PIK3R3, PIK3R4, PIKFYVE, PIP4K2B, PJA2,
PKD1, PKIA, PKN2, PKP4, PLAG1, PLAGL2, PLCL1, PLCL2, PLCXD3, PLEKHA3, PLEKHB2, PLEKHG1, PLIN2, PLPP3, PLSCR1, PLXNC1, PMAIP1, PMP22, PNISR, PNN, PNPLA3, PNPO, PNRC1, PNRC2, POC1B,
POC1B-GALNT4, PODXL, POFUT3, POGK, POGLUT3, POGZ, POLR2H, POLR2K, POLR2M, POLR3D, POM121, POM121C, POMK, POT1, POU2F1, PPARA, PPFIA1, PPIC, PPID, PPIG, PPIL4, PPM1A, PPM1B, PPM1D, PPM1L,
PPP1CB, PPP1CC, PPP1R12A, PPP1R14C, PPP1R15B, PPP2R2C, PPP2R5A, PPP2R5C, PPP3CA, PPP3R1, PPP4R2, PPP4R3A, PPP4R3B, PPP6C, PPP6R2, PPP6R3, PPT1, PRDM1, PRDM2, PRDX1, PRDX3, PREPL, PRICKLE2, PRKAA1, PRKAA2,
PRKAB2, PRKACB, PRKAR1A, PRKAR2A, PRKAR2B, PRKCA, PRKCB, PRKCE, PRKD3, PRKDC, PROSER1, PROX1, PRPF38A, PRPF38B, PRPF8, PRR12, PRR5-ARHGAP8, PRRC1, PRSS23, PRXL2C, PSD3, PSEN1, PSIP1, PSMA1, PSMA3,
PSMD1, PSMD10, PTAR1, PTBP1, PTBP2, PTBP3, PTCH1, PTGES3, PTGFRN, PTGS2, PTK2, PTMA, PTN, PTP4A1, PTPN11, PTPN12, PTPN4, PTPN9, PTPRB, PTPRE, PTPRF, PTTG1, PTTG1IP, PUM1, PUM2,
PUM3, PURA, PURB, PUS3, PXDN, PYGB, PYM1, QKI, QSER1, R3HDM1, RAB10, RAB11A, RAB11B, RAB11FIP1, RAB11FIP2, RAB14, RAB18, RAB1A, RAB1B, RAB22A, RAB23, RAB27B, RAB29, RAB2A, RAB31,
RAB35, RAB39A, RAB39B, RAB3C, RAB5B, RAB5C, RAB7A, RAB8A, RAB8B, RABGAP1, RABGAP1L, RABGGTB, RAC1, RAD1, RAD21, RALA, RALB, RALGAPB, RANBP6, RAP1B, RAP1GAP2, RAP2A, RAP2B, RAP2C, RAPGEF2,
RAPGEF4, RAPGEF5, RAPGEF6, RAPH1, RASA1, RASEF, RASGEF1A, RASSF5, RB1, RBBP6, RBBP7, RBFOX1, RBFOX2, RBM12, RBM12B, RBM14, RBM22, RBM24, RBM26, RBM27, RBM28, RBM39, RBM5, RBM7, RBMS1,
RBPJ, RBSN, RBX1, RCBTB1, RCN2, RDX, REEP5, REL, RELL1, RELN, RETREG3, REV3L, REXO1, RFC3, RFFL, RFK, RFWD3, RFX3, RFX7, RGCC, RGMB, RGS1, RGS16, RGS4, RGS5,
RHBDD2, RHEB, RHOA, RHOBTB1, RHOBTB3, RHOJ, RHOT1, RHPN2, RIC1, RICTOR, RIF1, RIMKLB, RIMOC1, RIMS3, RIPOR2, RLIM, RMI2, RMND5A, RMP64, RNF11, RNF111, RNF114, RNF115, RNF138, RNF141,
RNF144A, RNF144B, RNF145, RNF146, RNF149, RNF152, RNF169, RNF19A, RNF2, RNF216, RNF217, RNF220, RNF38, RNF40, RNF41, RNF44, RNF6, RNFT1, ROCK2, ROR1, RORA, RPAP3, RPL10, RPL15, RPL22,
RPL35A, RPL37, RPL7L1, RPRD1A, RPRD1B, RPRD2, RPS16, RPS23, RPS29, RPS6KA3, RPS6KB1, RRAGB, RRAGD, RRAS2, RREB1, RRM2, RRM2B, RRP15, RSBN1, RSF1, RSKR, RSL24D1, RSPH3, RSRP1, RTL6,
RTN1, RUFY2, RUNX1, RYBP, RYK, RYR2, S100A10, S100A14, S100A16, S100PBP, SACM1L, SALL1, SAMD8, SAMHD1, SAMSN1, SAP18, SAP30BP, SAR1A, SARAF, SART3, SASH1, SAT1, SATB1, SBDS, SBNO1,
SCAF11, SCAF8, SCAMP1, SCARB2, SCML1, SCML2, SCN2A, SCN2B, SDC2, SDE2, SDHAF4, SEC11A, SEC14L1, SEC22C, SEC23A, SEC23B, SEC23IP, SEC24A, SECISBP2L, SEL1L, SELENOF, SELENOI, SELENOP, SEMA3C, SEMA5A,
SEMA6D, SEPTIN11, SEPTIN2, SEPTIN7, SEPTIN9, SERAC1, SERBP1, SERINC1, SERP1, SERPINB9, SERPINE2, SESN1, SESN3, SESTD1, SETD5, SETX, SEZ6L, SF3A1, SF3B1, SFPQ, SFT2D1, SFXN1, SFXN3, SGIP1, SGK1,
SGK3, SGMS1, SGO1, SH2D1B, SH3BGRL2, SH3BP4, SH3GL3, SH3GLB1, SH3PXD2A, SHANK2, SHOC2, SHROOM2, SHTN1, SIAE, SIAH1, SIK3, SIKE1, SIN3A, SIPA1L2, SIRPA, SIRT1, SIX4, SIX5, SKA2, SKI,
SKIL, SKP1, SKP2, SLBP, SLC11A2, SLC12A2, SLC12A6, SLC13A3, SLC15A4, SLC16A9, SLC17A5, SLC19A2, SLC1A2, SLC22A5, SLC23A2, SLC25A17, SLC25A24, SLC25A25, SLC25A3, SLC25A36, SLC25A4, SLC25A5, SLC26A2, SLC2A3, SLC30A1,
SLC30A6, SLC30A7, SLC31A1, SLC35A1, SLC35A5, SLC35F5, SLC38A1, SLC38A2, SLC39A10, SLC39A13, SLC39A6, SLC40A1, SLC44A1, SLC4A7, SLC5A3, SLC6A1, SLC6A17, SLC6A6, SLC6A8, SLC71A1, SLC71A2, SLC7A1, SLC7A11, SLC7A2, SLC8A1,
SLF2, SLIT2, SLITRK3, SLITRK4, SLK, SLMAP, SMAD1, SMAD2, SMAD4, SMAD5, SMAD9, SMARCA1, SMARCA2, SMARCA5, SMARCAD1, SMC2, SMC4, SMCHD1, SMCR8, SMG1, SMIM13, SMNDC1, SMOC1, SMPX, SMURF2,
SNAP91, SNAPC1, SNAPIN, SNCA, SNIP1, SNRK, SNRNP27, SNRNP40, SNRPB2, SNRPC, SNRPE, SNTB2, SNX1, SNX10, SNX13, SNX16, SNX27, SNX4, SNX5, SNX9, SOAT1, SOCS4, SOCS5, SOCS6, SOD1,
SOD2, SON, SORBS1, SORBS2, SORL1, SOS2, SOWAHC, SOX11, SOX18, SOX4, SOX6, SOX9, SP1, SP100, SPAG9, SPARCL1, SPART, SPAST, SPATA2, SPCS3, SPDL1, SPEN, SPIN1, SPINDOC, SPIRE1,
SPOCK1, SPOPL, SPPL3, SPRED1, SPRED2, SPRY1, SPRY2, SPRY4, SPTBN1, SPTLC1, SPTSSA, SQLE, SRF, SRP9, SRPK1, SRRM1, SRRM2, SRSF1, SRSF11, SRSF2, SRSF4, SRSF5, SRSF7, SS18, SS18L1,
SSH2, SSR1, SSRP1, SSTR2, SSX2IP, ST6GALNAC3, ST8SIA2, ST8SIA3, ST8SIA4, STAG2, STARD3, STARD3NL, STARD4, STARD7, STAU1, STAU2, STC2, STEAP1, STEAP2, STK24, STK38, STK39, STK4, STK40, STMP1,
STOM, STON1, STOX2, STRN3, STRN4, STX3, STX7, STXBP5, STXBP5L, STYX, SUB1, SULF2, SUN1, SURF4, SYF2, SYNCRIP, SYNE1, SYNGR3, SYNJ2BP, SYNPR, SYT1, SYT11, SYVN1, SZRD1, TAC1,
TACC1, TACC2, TACSTD2, TADA1, TADA2B, TAF13, TAF7, TANC1, TANC2, TANGO2, TANK, TAOK1, TASOR, TAX1BP1, TAX1BP3, TBC1D20, TBC1D2B, TBC1D5, TBC1D8, TBCCD1, TBL1XR1, TBPL1, TBR1, TCEA1, TCEAL7,
TCEAL9, TCF3, TCF4, TCF7L2, TDG, TEAD1, TEK, TENT2, TENT5A, TENT5C, TEPSIN, TERF1, TES, TET2, TET3, TEX261, TFAM, TFAP2A, TFPI, TFPI2, TFRC, TGDS, TGFBR1, TGFBR3, THBS1,
THBS2, THRB, TIA1, TIMM17A, TIMM23B, TIMMDC1, TIMP2, TIMP3, TINAGL1, TJP1, TK2, TLE4, TLK1, TLNRD1, TM2D2, TM2D3, TM4SF1, TM9SF2, TM9SF3, TMED10, TMED7, TMEM123, TMEM132B, TMEM14A, TMEM14C,
TMEM161B, TMEM167A, TMEM168, TMEM170A, TMEM170B, TMEM178A, TMEM181, TMEM184B, TMEM185B, TMEM245, TMEM248, TMEM263, TMEM33, TMEM38B, TMEM39A, TMEM41A, TMEM41B, TMEM50A, TMEM50B, TMEM59, TMEM64, TMEM65, TMEM68, TMEM87B, TMEM98,
TMF1, TMOD3, TMPO, TMSB10, TMTC1, TMTC2, TMTC3, TMTC4, TMX1, TMX3, TMX4, TNC, TNFAIP2, TNFAIP8, TNFRSF10B, TNFRSF10D, TNFRSF21, TNKS2, TNPO1, TNRC6A, TNRC6B, TNS1, TNS3, TOB1, TOB2,
TOMM20, TOP1, TOR1AIP2, TP53, TP53BP2, TP53INP1, TP53INP2, TP53RK, TPD52, TPGS2, TPM1, TPM3, TPM4, TPP1, TPRG1L, TPST1, TPTE, TRAF3, TRAK2, TRAPPC14, TRAPPC2, TRAPPC6B, TRDN, TRIAP1, TRIB1,
TRIM13, TRIM2, TRIM22, TRIM23, TRIM24, TRIM25, TRIM33, TRIM4, TRIM44, TRIM5, TRIM65, TRIM8, TRIO, TRMT11, TRPC1, TRPM7, TSC22D1, TSC22D2, TSHZ1, TSHZ3, TSNAX, TSPAN12, TSPAN13, TSPAN3, TTBK2,
TTC33, TTF2, TTL, TTYH3, TUBA1A, TUBE1, TUBGCP3, TUG1, TULP4, TUT4, TWSG1, TXLNA, TXNDC5, TXNIP, TXNL4A, TYW1, U2SURP, UBA6, UBAC1, UBAP2L, UBE2B, UBE2C, UBE2D1, UBE2E2, UBE2E3,
UBE2G1, UBE2H, UBE2I, UBE2J1, UBE2K, UBE2N, UBE2Q2, UBE2W, UBE2Z, UBE3A, UBE3C, UBE4A, UBL3, UBN1, UBN2, UBQLN1, UBQLN2, UBR1, UBR3, UBR5, UBXN2B, UBXN4, UBXN7, UCHL1, UFL1,
UFM1, UHMK1, ULK1, ULK2, UNC13A, UQCRC2, USF3, USP1, USP12, USP14, USP22, USP24, USP25, USP31, USP33, USP34, USP36, USP39, USP42, USP46, UTP14C, UTP20, UTRN, UTY, VAMP1,
VANGL1, VAPA, VASH2, VBP1, VCAN, VCL, VCPIP1, VDAC1, VEGFA, VEZF1, VEZT, VLDLR, VMA21, VOPP1, VPS13A, VPS13B, VPS26A, VPS29, VPS33A, VPS36, VPS37A, VPS50, WAC, WASF3, WASL,
WDFY1, WDFY3, WDR26, WDR35, WDR36, WDR37, WDR44, WDR47, WDR7, WDR82, WEE1, WIPF1, WNK1, WNT5A, WNT5B, WRN, WSB1, WSB2, WTAP, WWC2, WWC3, WWTR1, XIAP, XPO1, XPO7,
XRCC5, XRN1, XXYLT1, YAP1, YEATS4, YIPF4, YIPF5, YOD1, YPEL5, YTHDF3, YWHAB, YWHAG, YWHAQ, YY1, ZBED6, ZBTB10, ZBTB18, ZBTB20, ZBTB24, ZBTB34, ZBTB38, ZBTB39, ZBTB4, ZBTB41, ZBTB43,
ZBTB44, ZBTB46, ZBTB5, ZBTB6, ZC3H11A, ZC3H12C, ZC3H4, ZC3H6, ZC3H7A, ZC3H7B, ZC3HAV1, ZCCHC14, ZCCHC17, ZCCHC2, ZCCHC24, ZDBF2, ZDHHC13, ZDHHC2, ZDHHC20, ZDHHC21, ZDHHC23, ZEB1, ZFAND5, ZFHX3, ZFHX4,
ZFP36, ZFP36L2, ZFPM2, ZFX, ZFYVE16, ZFYVE21, ZIC5, ZKSCAN1, ZKSCAN8, ZMAT3, ZMIZ1, ZMYM2, ZMYM3, ZMYND11, ZMYND8, ZNF106, ZNF107, ZNF12, ZNF134, ZNF148, ZNF175, ZNF200, ZNF207, ZNF217, ZNF236,
ZNF24, ZNF248, ZNF25, ZNF254, ZNF264, ZNF266, ZNF273, ZNF28, ZNF280C, ZNF280D, ZNF281, ZNF286A, ZNF292, ZNF318, ZNF333, ZNF428, ZNF430, ZNF451, ZNF460, ZNF503, ZNF506, ZNF518A, ZNF518B, ZNF521, ZNF529,
ZNF566, ZNF595, ZNF608, ZNF609, ZNF616, ZNF623, ZNF644, ZNF652, ZNF664, ZNF680, ZNF681, ZNF697, ZNF706, ZNF711, ZNF714, ZNF738, ZNF74, ZNF770, ZNF791, ZNF800, ZNF805, ZNF823, ZNF827, ZNF84, ZNF91,
ZNHIT6, ZNRF2, ZSWIM4

microRNA: hsa-miR-300
